Organism: Mus musculus
Source: miEAA, GO Annotations indirect mature

microRNAs (125):
mmu-let-7a-5p, mmu-let-7b-5p, mmu-let-7c-5p, mmu-let-7d-5p, mmu-let-7e-5p, mmu-let-7f-5p, mmu-let-7g-5p, mmu-let-7i-5p, mmu-miR-101a-3p, mmu-miR-101b-3p, mmu-miR-106a-5p, mmu-miR-107-3p, mmu-miR-10a-3p, mmu-miR-1187, mmu-miR-1195, mmu-miR-1198-5p, mmu-miR-1199-5p, mmu-miR-122-5p, mmu-miR-124-3p, mmu-miR-126a-3p, mmu-miR-129-1-3p, mmu-miR-129-2-3p, mmu-miR-129-5p, mmu-miR-134-5p, mmu-miR-135a-2-3p,
mmu-miR-136-5p, mmu-miR-144-3p, mmu-miR-146a-3p, mmu-miR-146a-5p, mmu-miR-150-5p, mmu-miR-15a-5p, mmu-miR-16-5p, mmu-miR-17-3p, mmu-miR-17-5p, mmu-miR-181a-5p, mmu-miR-183-5p, mmu-miR-184-3p, mmu-miR-1843a-5p, mmu-miR-185-5p, mmu-miR-1897-5p, mmu-miR-1903, mmu-miR-190a-5p, mmu-miR-1927, mmu-miR-1949, mmu-miR-1955-3p, mmu-miR-195a-5p, mmu-miR-1961, mmu-miR-199a-5p, mmu-miR-19b-3p, mmu-miR-203-3p,
mmu-miR-207, mmu-miR-208a-3p, mmu-miR-208b-3p, mmu-miR-20a-5p, mmu-miR-20b-5p, mmu-miR-210-3p, mmu-miR-217-5p, mmu-miR-26a-5p, mmu-miR-27a-5p, mmu-miR-28a-5p, mmu-miR-296-5p, mmu-miR-297a-5p, mmu-miR-297b-5p, mmu-miR-297c-5p, mmu-miR-298-5p, mmu-miR-29b-3p, mmu-miR-301b-3p, mmu-miR-302a-3p, mmu-miR-3057-5p, mmu-miR-3064-5p, mmu-miR-3065-5p, mmu-miR-3085-3p, mmu-miR-3087-3p, mmu-miR-3089-5p, mmu-miR-31-5p,
mmu-miR-324-3p, mmu-miR-329-3p, mmu-miR-340-5p, mmu-miR-344d-3p, mmu-miR-344e-3p, mmu-miR-3473a, mmu-miR-3473c, mmu-miR-34a-5p, mmu-miR-362-3p, mmu-miR-369-3p, mmu-miR-374b-5p, mmu-miR-377-3p, mmu-miR-380-3p, mmu-miR-381-3p, mmu-miR-410-3p, mmu-miR-449a-5p, mmu-miR-450b-3p, mmu-miR-466a-5p, mmu-miR-466d-5p, mmu-miR-466e-5p, mmu-miR-466f-3p, mmu-miR-466i-3p, mmu-miR-466i-5p, mmu-miR-466k, mmu-miR-466l-3p,
mmu-miR-466l-5p, mmu-miR-466p-5p, mmu-miR-466q, mmu-miR-467f, mmu-miR-499-5p, mmu-miR-5101, mmu-miR-511-3p, mmu-miR-511-5p, mmu-miR-532-5p, mmu-miR-539-3p, mmu-miR-669b-5p, mmu-miR-669f-3p, mmu-miR-675-3p, mmu-miR-687, mmu-miR-692, mmu-miR-708-5p, mmu-miR-709, mmu-miR-758-3p, mmu-miR-7a-5p, mmu-miR-7b-5p, mmu-miR-804, mmu-miR-882, mmu-miR-9-5p, mmu-miR-93-5p, mmu-miR-98-5p

microRNA set: lactation (GO:0007595)
